Organism: Rattus norvegicus
Source: miEAA, GO Annotations indirect mature

microRNAs (4):
rno-miR-141-3p, rno-miR-378a-3p, rno-miR-133a-5p, rno-miR-203a-3p

microRNA set: odontogenesis (GO:0042476)
